Organism: Mus musculus
Source: MSigDB 2026.2.Mm, Mammalian Phenotype Ontology

Members (35):
Afp, Atm, Cebpb, Cftr, Cyp27b1, Cyp7b1, Egr1, Esr1, Faap100, Fancl, Foxa2, Foxo3, Fshb, Fshr, Gclm, Ggt1, Gnrhr, Irs2, Kiss1r, Lats1, Lepr, Lhb, Lhcgr, Lhx9, Npc1,
Npr2, Nr2f2, Per1, Per2, Postn, Ptprs, Sirt1, Timp1, Tshr, Vgf

Set: MP_ABSENT_ESTROUS_CYCLE
failure of female animals to enter or progress through the estrous cycle
Exact source: MP:0009009
